# dGDP catabolic process

Organism: Sus scrofa
Source: Gene Ontology annotations
Aspect: biological process
Evidence codes: IEA electronic annotation

The chemical reactions and pathways resulting in the breakdown of dGDP, deoxyguanosine diphosphate, (2'-deoxyguanosine 5'-diphosphate).

Genes annotated directly (1):
- NUDT18 (nudix hydrolase 18): involved in, IEA

Identifier: GO:0046067
Synonyms: dGDP breakdown; dGDP catabolism; dGDP degradation
Parent terms: is a purine deoxyribonucleotide catabolic process; is a purine deoxyribonucleoside diphosphate catabolic process; is a deoxyribonucleoside diphosphate catabolic process; is a dGDP metabolic process
